Organism: Mus musculus
Source: Gene Ontology annotations
Aspect: molecular function
Evidence codes: IBA biological aspect of ancestor; IEA electronic annotation; ISO sequence orthology; ISS sequence or structural similarity

Genes annotated directly (2):
- Stt3a (STT3, subunit of the oligosaccharyltransferase complex, homolog A (S. cerevisiae)): enables, IEA; ISS; IBA; ISO
- Stt3b (STT3, subunit of the oligosaccharyltransferase complex, homolog B (S. cerevisiae)): enables, IEA; ISS; IBA; ISO

GO term: dolichyl-diphosphooligosaccharide-protein glycotransferase activity
Catalysis of the reaction: dolichyl diphosphooligosaccharide + protein L-asparagine = dolichyl diphosphate + a glycoprotein with the oligosaccharide chain attached by glycosylamine linkage to protein L-asparagine.
Identifier: GO:0004579
Synonyms: asparagine N-glycosyltransferase activity; dolichyl-diphosphooligosaccharide-protein glycosyltransferase activity; dolichyl-diphosphooligosaccharide:protein-L-asparagine oligopolysaccharidotransferase activity; dolichyldiphosphooligosaccharide-protein glycosyltransferase activity; dolichyldiphosphooligosaccharide-protein oligosaccharyltransferase activity; dolichyldiphosphoryloligosaccharide-protein oligosaccharyltransferase activity
Parent terms: is a oligosaccharyl transferase activity
